Organism: Homo sapiens
Source: Enrichr library Rare Diseases AutoRIF ARCHS4 Predictions
Set type: genes associated with a disease
Resource: https://amp.pharm.mssm.edu/geneshot/

Genes (200):
HDAC11, ACSL6, TMEM63B, SZT2, CPN2, TEX35, SLC39A12, SRD5A1, TYRO3, CCDC9, CALR3, ARHGEF17, SPATA6L, DNAJB7, FOXP4, INTU, GNAT1, MROH7, SCAMP4, CCDC144A, SCD5, NUPR1, NPIPB4, SPATA31C1, MEIOC,
FAM153B, AC008072.1, RLBP1, KIFC3, SPATA20, KCNIP3, ZNF471, GSTO2, BRPF3, RP11-124L9.2, CRAT, SLC30A3, SLC22A17, TRAPPC3L, AL023806.1, KCNV1, MGARP, GNA11, RP11-749H20.3, PPIAL4G, SLC25A18, ASPDH, TNS2, OLA1P3, IPO13,
EFCAB6, ASB4, RHBDD2, PCARE, ENPP6, WDR90, PTGDS, ZNF670-ZNF695, CARD10, RP11-974F13.5, RP11-526D8.7, ETNK2, FGF13, AP002962.1, PALM, GALNTL5, WTIP, SPHK2, CDC42BPB, NPLOC4, HTN1, ADGRB2, MROH1, UTS2B, CEP170B,
INF2, PNMA8B, EPN1, MAPK8IP1, MTSS2, CCDC188, RGS22, MEGF8, NSUN4, CCDC122, PLCD3, MAPKBP1, TMCO2, EPPIN, SLC1A7, DNM1, MAPK4, FAM228B, ASPNAT, MICAL3, CCDC169, PPIP5K1, TUBG2, ADAM32, TTC7B,
ALDH7A1, ABCA4, NGEF, SLC25A22, ADCY2, FAM186A, RBP3, TOM1L2, COL4A3, SLC22A8, SDHA, IGFL4, SLC25A23, PKD1, SORBS3, ASPA, POTEC, MYOC, ANO2, CYP46A1, ROM1, SPMAP2, PI16, RGS12, PRKCZ,
PLXNB3, SLC6A20, TBC1D29P, PLEKHB1, ACOT11, PTPRM, MYLK3, FRK, GLIPR1L2, CHD5, SPTBN4, MCF2L2, LYNX1, SFXN5, ZBTB47, CDK18, RTKN, NOPCHAP1, ZNF365, CFAP69, RP11-1023L17.2, RPS6KL1, HCN1, NDRG2, AP2A1,
BCAR1, IGSF9, RP11-98J23.1, NXNL2, RILPL1, ZHX3, ZC3H11D, LMNTD2, CDC42EP1, ACAP3, NPIPA1, SLC22A25, CSMD1, HSD17B2, MYORG, RCVRN, ETNPPL, FN3K, ATN1, SLC23A2, MAP3K10, RGR, RAB11FIP5, GSG1, WFDC1,
ARHGEF4, RHO, MGAT5B, ATP10B, CTIF, IMPG1, IQCE, FOXD4L5, DYNAP, GPR137, FBXO15, STARD9, DAAM2, ST8SIA5, B3GAT1, RP11-455G16.1, PLEKHH1, AXDND1, OR11K1P, MTRFR, RANGAP1, BCO1, PHLDB1, PPP1R12C, SLC27A1

Gene set: Hemeralopia congenital essential
